Organism: Homo sapiens
Source: GeneSigDB
Tissue: Lung not cancer
Study organism: Human
Platform: affy_U133Plus2
Source paper: PMID 18587056, Table31

Genes (13):
- LRP1 (LDL receptor related protein 1)
- CD93 (CD93 molecule)
- MERTK (MER proto-oncogene, tyrosine kinase)
- OLR1 (oxidized low density lipoprotein receptor 1)
- CD36 (CD36 molecule (CD36 blood group))
- ITGAM (integrin subunit alpha M)
- JMJD6 (jumonji domain containing 6, arginine demethylase and lysine hydroxylase)
- APOH (apolipoprotein H)
- ITGAV (integrin subunit alpha V)
- ITGAX (integrin subunit alpha X)
- CD14 (CD14 molecule)
- RP1-68D18.2
- MSR1 (macrophage scavenger receptor 1)

Signature: Lung_Kazeros08_14genes
Table 3. Expression of apoptotic cell removal receptor genes in alveolar macrophages of normal smokers compared to normal nonsmokers Expression was assessed by Affymetrix HG U133 Plus 2.0 microarray; listed are all apoptotic cell removal receptor genes considered \expressed\" based on the criteria of % present in > 50% samples of either normal nonsmokers or normal smokers. MERTK (in boldface) was the only apoptotic receptor most significantly up-regulated in smokers compared with nonsmokers."
